Disease: mosaic variegated aneuploidy syndrome 7 with inflammation and tumor predisposition
Species: Homo sapiens
Database: Rat Genome Database disease ontology annotations
Description: A mosaic variegated aneuploidy syndrome that is characterized by increased susceptibility to benign and malignant neoplasms beginning in early childhood that has material basis in compound heterozygous mutation in the MAD1L1 gene on chromosome 7p22.
Identifier: DOID:0060982
Synonyms: mosaic variegated aneuploidy syndrome 7; MVA7
Parent terms: is a mosaic variegated aneuploidy syndrome; is a Tumor Predisposition Syndrome
Evidence codes: IAGP association of genotype and phenotype

Genes annotated directly (1):
- MAD1L1 (mitotic arrest deficient 1 like 1): IAGP from ClinVar; IAGP from OMIM; IAGP from ClinVar PMID:25741868
